Paclitaxel Action Pathway
Rattus norvegicus, PathWhiz, Enrichment Map gene sets

Identifier: PW000239
Note: members projected from human orthologs

Genes (4):
- Abcb1a (ATP binding cassette subfamily B member 1A)
- Abcc1 (ATP binding cassette subfamily C member 1)
- Abcg2 (ATP binding cassette subfamily G member 2)
- Slco1b2 (solute carrier organic anion transporter family member 1B2)
